Organism: Homo sapiens
Source: Harmonizome dataset Pathway Commons Protein-Protein Interactions
Set type: interacting protein
Association: protein-protein associations from low-throughput or high-throughput protein-protein interaction data
Measurement: association by data aggregation

Genes (13):
NFXL1, UBC, SARM1, SUMO2, IRAK2, CDIPT, NLRX1, CCDC47, IRAK1, HYOU1, HNF4A, STT3A, CLGN

Gene list: GHITM
growth hormone inducible transmembrane protein.  (NCBI Entrez Gene Database, 27069)
Link: http://www.ncbi.nlm.nih.gov/gene/27069
